omegasome membrane
Rattus norvegicus, Gene Ontology annotations

Any membrane that is part of an omegasome.

Identifier: GO:1903349
Parent terms: is a bounding membrane of organelle; part of omegasome
Child terms with annotated genes: extrinsic component of omegasome membrane (2)
Aspect: cellular component
Evidence codes: ISO sequence orthology

Genes annotated directly (2):
- Emc6 (ER membrane protein complex subunit 6): located in, ISO
- Ulk1 (unc-51 like autophagy activating kinase 1): located in, ISO

Further genes annotated to more specific terms (2):
Atg14 Zfyve1
